Phenotype: increased susceptibility to infection
Species: Mus musculus
Database: Mouse Genome Informatics, Mammalian Phenotype annotations of single-gene genotypes
Description: greater likelihood that an organism will develop ill effects from a pathogenic invasion or from components of or toxins produced by pathogens
Identifier: MP:0002406
Synonyms: decreased resistance to infection
Parent terms: is a abnormal susceptibility to infection
Child terms with annotated genes: increased susceptibility to bacterial infection (284); increased susceptibility to viral infection (169); increased susceptibility to parasitic infection (98); increased susceptibility to prion infection (3); increased susceptibility to fungal infection (25); increased susceptibility to infection induced morbidity/mortality (185)
Further genes annotated only to more specific terms: 485

Genes whose perturbation gives this phenotype (24):
- Abl1 (Abl proto-oncogene 1, non-receptor tyrosine kinase): Abl1<m1>/Abl1<m1> PMID:2065353; Abl1<tm1Mlg>/Abl1<tm1Mlg> PMID:8700526
- Adm2 (adrenomedullin 2): Adm2<em1Zhan>/Adm2<em1Zhan> PMID:29980671
- Adprh (ADP-ribosylarginine hydrolase): Adprh<tm1Jlms>/Adprh<tm1Jlms> PMID:17526733
- Bcl10 (B cell leukemia/lymphoma 10): Bcl10<tm1Mak>/Bcl10<tm1Mak> PMID:11163238
- Cap2 (cyclase associated actin cytoskeleton regulatory protein 2): Cap2<tm1a(EUCOMM)Wtsi>/Cap2<tm1a(EUCOMM)Wtsi> PMID:26616005
- Cftr (CF transmembrane conductance regulator): Cftr<tm1Cam>/Cftr<tm1Cam> PMID:7685652
- Csf2rb (colony stimulating factor 2 receptor, beta, low-affinity (granulocyte-macrophage)): Csf2rb<tm1Mur>/Csf2rb<tm1Mur> PMID:7697542
- Cybb (cytochrome b-245, beta polypeptide): Cybb<tm1Din>/Y PMID:7719350
- Dsg3 (desmoglein 3): Dsg3<sqk>/Dsg3<sqk> PMID:25542773
- Fhit (fragile histidine triad gene): Fhit<tm1Hbn>/Fhit<tm1Hbn> PMID:11517343; Fhit<tm1Hbn>/Fhit<+> PMID:11517343
- Il17ra (interleukin 17 receptor A): Il17ra<tm1Koll>/Il17ra<tm1Koll> PMID:11514607
- Il4ra (interleukin 4 receptor, alpha): Il4ra<tm1Fbb>/Il4ra<tm1Fbb> PMID:15142530
- Krt10 (keratin 10): Krt10<tm1Tmm>/Krt10<+> PMID:8603923
- Map3k14 (mitogen-activated protein kinase kinase kinase 14): Map3k14<aly>/Map3k14<aly> PMID:8299692
- Ncf1 (neutrophil cytosolic factor 1): Ncf1<tm1Shl>/Ncf1<tm1Shl> PMID:7650482
- Prf1 (perforin 1 (pore forming protein)): Prf1<tm1Sdz>/Prf1<tm1Sdz> PMID:8164737
- Rag2 (recombination activating gene 2): Rag2<tm1Fwa>/Rag2<tm1Fwa> PMID:1547487
- Ripk2 (receptor (TNFRSF)-interacting serine-threonine kinase 2): Ripk2<tm1Ghc>/Ripk2<tm1Ghc> PMID:11894097
- Sh2d1a (SH2 domain containing 1A): Sh2d1a<tm1Pls>/Sh2d1a<tm1Pls> PMID:11404475
- Slc33a1 (solute carrier family 33 (acetyl-CoA transporter), member 1): Slc33a1<tm1.1Lpu>/Slc33a1<+> PMID:24828632
- t (t-complex): t<AE5>/t<AE5> PMID:1003081
- Tom1l2 (target of myb1-like 2 (chicken)): Tom1l2<Gt(XG909)Byg>/Tom1l2<Gt(XG909)Byg> PMID:18343975; Tom1l2<Gt(XG909)Byg>/Tom1l2<+> PMID:18343975
- Trp63 (transformation related protein 63): Trp63<tm2Brd>/Trp63<+> PMID:16107615
- Wrn (Werner syndrome RecQ like helicase): Wrn<tm1Led>/Wrn<tm1Led> PMID:16330174
